Organism: Homo sapiens
Source: Harmonizome dataset DISEASES Text-mining Gene-Disease Association Evidence Scores
Set type: disease
Association: gene-disease associations from automated text-mining of biomedical literature
Measurement: association by text-mining

Genes (68):
INS, GCG, GAD2, PTPRN, SST, PRAP1, BDH1, INSR, TAF5L, LAD1, RNLS, KCNJ11, HLA-DQA1, HLA-DQA2, ASRGL1, PFKM, IGF1, HLA-C, KIF5C, LEP, SLC30A10, ABCD4, ABCC8, PPP6R2, G6PD,
HNF1A, BAG4, OXCT1, B2M, DLL1, HLA-DRB1, ALB, LPL, MB, HNF1B, GPIHBP1, FFAR2, AVP, PIK3C2A, SLC35E2B, TPO, HLA-DRB4, ZBTB17, GCK, AADAT, SLC30A8, REN, HLA-DQB3, PTP4A1, SLC43A2,
KYAT1, FXN, ADRB3, MMACHC, PTPN3, NPB, TNNI3, POMP, PTGIR, KIF5A, ACAT1, MMAA, SERPINA7, HCAR2, SLC22A12, DYNLRB1, PPY, KCNK2

Gene list: diabetic ketoacidosis
OMIM mapping confirmed by DO. [SN]. (Human Disease Ontology, DOID_1837)
